Organism: Homo sapiens
Source: Harmonizome dataset Klijn et al., Nat. Biotechnol., 2015 Cell Line Gene Expression Profiles
Set type: cell line
Association: gene-cell line associations by differential expression of gene across cell lines
Measurement: gene expression by RNA-seq

High expression (1071):
RARRES1, MELK, MAP3K13, ASAP3, ANKRD13C-DT, RHBDL2, NUDT5, CDC42, MAGT1, SGMS1, TTLL7, CAMK2N1, CCNY, MAP3K6, IDI1, RNF103-CHMP3, CHMP3, SRD5A1, CIMAP2, WAC-AS1, POT1, ZMYND11, TNFSF10, FGD5-AS1, MSRB2,
CEP70, NMB, WASF2, PIK3CB, COMMD2, LURAP1L, GOLPH3, ARPC5, PRKAA1, CDCP2, DCLRE1C, MT1X, ERMP1, ERG28, HPS3, MASTL, LARP4B, RNPEP, GDE1, FAIM, ARHGEF19, PIGV, GBP3, TAGLN2, CMPK1,
DHCR24, NCK1, CHMP5, GJA9, APOL6, IDI2-AS1, TFG, EFCAB14-AS1, ATP2C1, CD14, SELENOF, SCD5, ASTE1, CP, SPICE1, PDCD10, NTAN1, HSPA14, UBAP1, CUL2, ABI1, PIK3R3, TM4SF1, LINC01176, TMEM59,
GBP2, FPGT, WAC, NUP155, GEMIN8P4, STX12, PRPF18, CARD6, MIER1, KIF5B, OXCT1, SMU1, RPP38, YME1L1, RNF11, CDR2, TPPP, TLR1, MSMO1, ATP5F1C, TMEM51-AS1, LRRC42, MCCD1, TRDMT1, KLHL9,
PARD3, DHDH, CDH3, ABCD3, BTF3L4, COG4, TTC39B, THNSL1, TBC1D23, DAPK2, PRSS27, TPRG1L, DHTKD1, WWP1, CCDC192, ARHGEF37, AHR, SLC25A24, PROM2, SEPHS1, RPN1, GDI2, TMEM45A, ZNRF2, CLMN,
OPTN, RAC1, SMARCA2, TAF3, PARP9, HINT2, ARHGAP21, ZNF148, DNAJC21, OSTF1, USP6NL, LOC100287290, TOPORS, DHFR2, UPF2, PDCD6, LINC01278, HACD2, MIR1244-2, SUB1, RYK, TMEM14A, PTGFRN, KIF24, SLC6A9,
TTC9, DCAF6, HP1BP3, DBNDD1, SEC22A, LOC100506985, RSU1, PEF1, MAPKAPK2, S100A11, CRABP2, FAM76A, PLAA, ACTL6A, CD58, CASP7, GPD2, GRAMD1C, GPBP1L1, MEAK7, PTBP3, KIN, NUDT2, SEC61A2, CCDC127,
BROX, CDC123, TCEA3, RNF7, DTX3L, RHOC, GNG5, KLHL27, GPSM2, ODF2L, FAF1, ANKRD26, SCP2, GK5, MYO5B, TIMMDC1, DCUN1D1, EFNA5, ATP6V1A, METTL6, RAD54B, MFSD1, TMEM51, NSDHL, AMOT,
MIR4435-2HG, TMEM50A, CAMK1D, KIAA1671, STX10, RAD1, RCAN3, DCAF12, FYTTD1, CRYBG3, CAB39L, B2M, PPP2R5A, LAPTM4B, LOC100506606, NEBL, STIL, CFAP58, CDC37L1, PLSCR1, SCFD1, NOTCH3, DNAJA1, LZIC, TMEM44-AS1,
RAP1A, TRNAU1AP, C4B_2, TM2D1, ACKR2, MAL2, SYTL2, DRC9, RMI1, SSX2IP, DCAF10, KIAA1217, GSEC, RBM17, NFIA, LAMP2, CCNE2, PSMB2, RAB18, PRKX, NIPBL, HEBP2, TMCO4, SLC25A51, WDR70,
EFR3A, DNAJC13, N4BP1, SFT2D2, FAR2, MED18, C4orf33, SYCP2, C4B, FAM111B, INTS7, CENPS, PERM1, SKIL, UBE2A, USP1, RNF38, TMEM44, NBN, SOS2, TBL1XR1, WDR31, STK3, TTC33, RELCH,
PIGC, NSUN3, MFSD6, C7orf25, SSU72, HDAC1, MTRNR2L1, NAA50, KRCC1, C4A, YWHAH, ACBD5, INTS8, LOC100505666, EPC1, PIGK, ZNG1E, NENF, NRDC, CLCC1, OMA1, RNF168, COPG1, CAPZA1, SMC1B,
ACADM, FRK, TEAD2, MIR4775, KATNBL1P6, MEIG1, IGFBP3, GSK3B, ALG6, CFAP45, NDUFAF6, TSLIG1, STAG1, NIT2, ATP1B3, TMEM254, DYRK3, ARL6IP1, TMEM65, GJA9-MYCBP, WBP11P1, VANGL1, CRPPA, SPATA6L, TMEM165,
KLF6, TNFSF12-TNFSF13, ZNF438, LEPROT, HMCES, MPP7, SPPL2A, GRHL1, PAQR4, RBM23, NEURL1B, SNORD118, EMP2, NCOA7, FBH1, USP33, MT1F, ATAD2, ADAT1, MUC1, BRWD3, TAF12, MYCBP, GNG12, ZBTB5,
DCST1, KCTD3, PIGX, DAP, APP, BNIPL, TAF9B, CACUL1, MIR1291, STK4-DT, C1GALT1, MTRNR2L2, YWHAZ, ARHGEF10L, LOC644936, CCNYL1, ACAD9, DENND11, KCNE2, CEPT1, ATP6V0B, NECTIN4, RBX1, MTPAP, MAP3K8,
RUSC1-AS1, ASF1B, PPP2R3A, ELF3, CENPS-CORT, UBE2R2, PTER, SLC25A43, IFT46, PCNP, CIP2A, NEK11, GGCT, FIRRM, SAMD12, REEP3, CHTF8, VLDLR, TRAPPC3, COPB2, EFNA4, LRRC8B, OSGIN2, SANBR, TMEM38A,
BRD10, NEK2, ZBED8, GYG1, TAX1BP1, CAPG, TSPAN13, PPP1CB, CBR3-AS1, FAM131B, E2F2, TDRKH, FBXO34, BPNT1, PIGZ, UQCRBP1, TMEM107, DRAM2, ANKRD36BP1, AP2M1, CKLF-CMTM1, CETN2, SUSD2, ECT2, ATG3,
LRRC8D, MIR1244-1, TMEM35B, MYL12B, ATPSCKMT, PPP1R8, TMEM234, EAF1, RHOV, MICOS10-NBL1, FANK1, FXYD3, CARHSP1, CD101, CDK1, NR3C2, KIF4B, JRKL, LOC341056, JOSD1, CKLF, ATP7A, CAMTA1, SECTM1, RHCE,
DSG2, ZNF774, BPGM, APOL3, MEAF6, SLC25A40, MIR555, CLDN7, HDGF, VPS4B, ZCCHC17, RIGI, TNFSF13, SSBP3, NR2C2AP, ZNF846, ETV6, SPIN4, TMCC1, TPD52L1, FDPS, CNFN, GLIPR2, LOC100506286, H3P6,
DENND1B, NBL1, METTL18, STAM, NDUFB4, JAK2, GNB1, CYB561D1, PER3, GMPS, ZMYM4, HNRNPA3P1, FPGT-TNNI3K, OSER1-DT, CRIP1, EFCAB7, CPNE2, RPP38-DT, NIPSNAP3A, WDR37, NFIB, SELENOM, CLTA, LAPTM4A, AGL,
ARHGEF39, PHEX, ADAM15, FRRS1, SPTSSA, AHCYL1, ADSS2, SPAG16, USP24, EFCAB14, CCZ1, SCCPDH, FBXO4, ARHGAP12, CBR3, NSMCE2, HDHD3, JAK1, CCDC6, NSUN4, RAVER2, MARCKSL1, SMIM22, B3GNT5, CNIH2,
CENPN, RNR2, TLR6, AK9, APTX, HEBP1, SLC35C1, ZNF91, FAM120A, BARD1, CD47, AK4, RMI2, ANPEP, PPT1, TSPAN1, TSC22D3, PEX11A, ANXA1, PERP, SCPEP1, ELOVL1, GDAP2, STPG1, WDR53,
OXR1, DAAM1, PYROXD2, DCTN3, PLAAT4, RTKN2, YIPF1, RFC4, LOH12CR2, EMP1, RAB12, GNAI3, CHP1, TAPBPL, C4orf36, CAP1, MAPK3, EML2, NXT2, COP1, PHAF1, CCT5, PLEKHF1, CNN3, LMBRD2,
TOP6BL, PHF13, MIR3917, PHKB, LDLRAP1, S100A10, TMEM123, MTRR, GLUL, MTM1, PCDHB13, TENT4A, IFIT2, ENKUR, DENND4C, PATJ, NMRK1, PRSS36, NPTN, BPHL, SLC50A1, PDXDC1, NEK7, SUN1, B4GALT1,
LDAF1, SIAH1, KCNJ5-AS1, ZSWIM4, KAZN, ACSL1, POU5F1, MYBL2, PXMP2, STMN1, IRX5, CFB, EEIG2, SNORA2C, LTBP1, H2BC7, HMGCL, RAB25, CEACAM19, MAN1B1, DSCC1, ZCCHC2, ZDHHC6, VMO1, FAM120A2P,
PITRM1, STXBP3, PHETA2, RPA3, ZNF440, CD9, SMCO4, MCUB, HLTF, CNIH1, TCEA2, MOCOS, C1orf21, SNRPGP15, SQLE, DBT, MRTFB, TIGD7, BCL7C, SYTL4, ZNF436, ATP6V0D1, PAIP2B, NMI, WDR5B,
UGP2, HSD17B7, MTAP, SCYL3, FBXO45, AIDA, TBC1D8B, TINCR, TMEM41A, OTUD6B-AS1, BCO2, EIF2AK1, PLGRKT, MIR630, CHMP1A, RIOK3, PKN2, AKR7A2, FMR1, RAD21, CTBS, SMAD1, BTBD6, DUSP18, OPN3,
LEO1, AMFR, IL15, PLPP6, PGM2L1, HDAC8, C22orf15, YBX2, DGCR6, BRIX1, SUMO1P3, PTPRF, MACIR, CYRIB, FAM20B, SLC35A5, ARMC8, PAFAH2, NET1, ZNF644, CAPZB, KPNA6, SLA2, HES1, TMEM170A,
RAB14, STS, NIPSNAP2, C1orf174, IFT80, GNB5, SULT1A2, FLJ23867, ZNF675, YWHAQ, TBC1D10A, BLZF1, FASTKD3, DONSON, GNB2, CHURC1, GTPBP4, UHRF2, NDUFB6, SUN2, DNAL4, TOMM5, RCC1, DDOST, S100A14,
DLGAP5, SORT1, LOC100506476, ATL2, MECR, UBA5, SNX31, MT-TV, IFT25, MLLT10, S100PBP, DPY19L4, DTNB, NME7, PRSS8, LPP-AS2, KMO, POLR2K, APH1A, MSMP, ESYT2, CKS1B, MYO5C, SPON1, PTPRU,
FOXD2-AS1, SACK1E, HMGN2, ESRP1, NVL, PDE8B, TNFRSF11A, GNE, BRCC3, ZNF33A, RALA, MIR922, ERI2, ATP11B, SLC66A3, DLG3, TMEM219, ARHGAP29, PPP1R2, CCDC107, SUV39H2, ATP1A1-AS1, CCDC186, ZMYND10, BRD7,
MRPL36, TPM3, TSPAN15, IKZF2, USP18, RRAGA, LDLRAD4, VCP, IFI27, ADIPOR1, MT-TW, ALDOA, TMEM254-AS1, AUTS2, CA9, CDKN2D, SIGMAR1, MIR4263, LOC389906, PAK2, ATL1, HACL1, SMIM12, DROSHA, LOC100506379,
LOC100289361, NHSL3, PITRM1-AS1, PFKFB3, MFN1, AUH, SLC44A1, LOC643387, ZZZ3, HPRT1, MYH14, PPARA, DENND2D, GPHRA, KCTD1, RFC3, TDRD7, TCEANC2, LSR, IDH1, SEPTIN3, ERO1A, ELMO3, KIAA2013, PRKACA,
CXCL16, SBSPON, CBX3, PUM3, FOXC1, ATP1B1, KBTBD2, IFT172, SNX16, METTL4, XRN1, UQCRHL, MTF1, DPYD, ATP5F1EP2, EIF4EBP2, PLIN2, ZMYM6, ITFG1, THEMIS2, PCNA, NTAQ1, STYK1, LPAR6, HSD3B7,
PKMYT1, TRAF7, AP4B1, LOC100505549, SYT12, IGIP, MYO6, ZNF561-AS1, ZSCAN31, H2BC12, ANP32E, SLC35A3, DEPDC1, NOD1, IRF9, PGBD2, B3GNT9, PRPS2, LOC100507258, MARK2, BST1, ZNF684, SULT1A3, NTPCR, SLC39A1,
TMEM168, PDIK1L, BBS2, ACYP2, ATP1A1, GABPB2, AP4B1-AS1, SELENOT, RPS6KA1, RAB42, MBD2, GON7, VPS35, ITGB3BP, LOC100506248, ATR, SH3GLB1, APOL4, RAB2A, MTRNR2L8, LOC440600, VANGL2, LOC100507564, ATP6V1B1, LOC100507577,
DSTN, TNFRSF18, LOC100129781, NODAL, OSBPL3, PLEKHF2, PSMD10, AGFG1, ASS1, LOC100506411, IQGAP1, BMAL1, RUSC1, MINDY4, ZSCAN20, RTN3, EMC2, VPS45, EPB41L4A, SNAPC3, RCC2, SMPDL3B, DPY19L1P1, HPSE, MCM10,
NPIPA5, C1orf74, CASP10, TMEM79, SUMF2, DEPP1, GALNT3, SH3YL1, CREB3L4, TBCCD1, IDH2, TMEM222, PPP2R5C, DCAF11, PLD1, RAP2C, SEPTIN7, INPP5J, FANCG, MR1, PPP1R21, EPHX1, DPH6-DT, STAM2, ATP8B1,
MBD4, PPCS, LINC00339, TBX19, IMPDH1, RAD21-AS1, MICOS10, LRRC8C, ZMYM1, INSIG2, SERINC2, PGRMC1, GBA1, FAM151A, ST7-OT4, CTDSPL2, ZNF564, H2BC21, CD24, OTUD3, ZMPSTE24, CCP110, ESPN, SNRPD3, MARCHF6,
INMT-MINDY4, PPIP5K1, C5orf22, TMEM38B, TBC1D22B, H2AZ2, FIGNL1, IFT122, LOC554206, NCKAP1, CATSPERH, CXADR, MYL6, UBE2E3, CDC73, MVD, ANXA7, ZHX1, F11R, AKR1A1, GSN, ARSD, LY6E, MANBA, PFN2,
NUCKS1, SH3BP5, HLA-B, MUC4, LHPP, C3orf52, DNAJB6, CSDE1, REPS2, SYPL1, SKP2, HIBADH, EFNA3, PDK3, VKORC1L1, SLC35D4, SAMD1, CTTNBP2NL, ACOT11, BST2, ATP8B5P, CENPQ, SYT15, SAMHD1, PCDHB14,
PRKACB, LYN, TTLL5, DKFZP586I1420, PRXL2A, BCL2L15, DDX60, SMYD2, SRD5A3, CASTOR1, MAP3K1, TXNDC16, GTPBP8, FMO4, HPCA, LOC100133331, BID, DDX59, FBXO2, TMEM167B, AKTIP, ACAT2, GLMN, MGST1, AP1G1,
DYNLT1, PLCD1, RIPK2, COPA, IFITM1, TRIM38, SFN, GNG10, TRIM69, YTHDF2, FLJ37035, SLC71A2, CFAP418, NIPAL3, GPR19, EXOC3, ARPC5L, MBOAT2, STK38, TRMT10B, SAMD9

Low expression (524):
RXYLT1, GGACT, RWDD2B, PCCA, AKAP17A, RNF166, USP36, TBC1D10B, BSN, CCAR2, SLC25A6, NLRC3, NAT10, ACACB, AP3M2, C11orf58, RPTOR, CD2BP2, KAT6A, GPAT4, HNF1A, HACL2, OTUD5, TRIM16L, ARID3A,
BAG4, R3HCC1, WRN, SGTA, LSM1, FAM174A, EYS, SLC35B4, EIF3F, PGBD1, GTF2F1, DDHD1, ELP3, GOLGA7, FAAP100, IL23A, UBFD1, TNKS, TTI2, EEF2, ZNF837, BIN3, RPS6KB1, FNTA, ARL14EP,
FUT8, DDX54, POLR1HASP, RRP8, ATP8B3, ADM5, MAK16, RPLP2, TM2D2, EIF3M, SLC39A14, ECI2, MTMR9, UXT-AS1, FEM1A, SNF8, CHMP7, RPS13, CNOT7, EP400, LOC100506990, ZNF335, TSSC4, CHMP6, CHID1,
PHRF1, TP53TG1, DDX42, XPO7, WNK4, TGFBR3L, ADAM22, CMTR1, BRF2, NSD3, GPS1, NSMAF, CHMP4A, VDAC3, SPATA7, AAAS, NID2, TTC23, PTDSS2, ACER3, ZFYVE9, ARAF, LOC100128105, BLMH, IGHMBP2,
RRP12, DDX51, MARCHF8, TUBGCP5, LOC100506124, CYP2U1, RPL27A, POLR3D, MED16, LOC100335030, DET1, APLF, WDR19, SNORA52, HIC2, KCNQ1OT1, DUS3L, EVI5, GRIPAP1, EIF4B, TOLLIP, TPCN2, MRPS30, TXNRD3, HOOK3,
IKBKB, MRPL23, PGS1, TRIM35, LONP1, MRPL12, ATP6V1B2, KCNAB3, SUPT6H, RNASEH2C, RBM19, TOB2P1, MRPL38, BCORL1, CLN8, NEIL2, GATD1, FTSJ3, LDHAL6A, UTP3, NCR3LG1, PLPBP, XAB2, DHX30, BET1L,
SLC25A22, MAFG-AS1, LOC100508408, SRF, SART1, NDUFV1, NUP98, LOC389765, GRIN2C, MUC6, MIAT, SART3, NAT9, CFAP73, PER1, WDR45, POLRMT, RHOBTB2, NDUFAF8, VPS37A, MEN1, EPOP, MSANTD4, DHX33, NOTUM,
ENTPD4, ERLIN2, EXOC7, ZNF621, RPS23, INTS2, AOC2, PLPP5, TMEM120B, CINP, MYG1, POLR2E, TARBP2, YJU2, RNF157, MOB2, KCTD2, UQCC1, SNORA3A, KBTBD8, PQBP1, TTLL13, DEAF1, BRAP, ZFYVE27,
C1QTNF12, THAP1, PTRH2, MAFG, UNK, PPP2R2A, IPO7, NBPF1, TMTC4, SNORA56, TIMM23B, UPRT, SFSWAP, MERTK, GTPBP6, CLPP, ZNF81, ZFP41, SNHG16, EPB41L4A-AS1, TMEM94, SNORA73A, PCM1, PDCD7, SRP68,
CFAP263, WDR13, ZFAND4, TLK2, ARHGDIA, SNORA50C, NDST2, CCDC25, UFSP1, ARID3B, ERO1B, MYH3, MCPH1, COL11A2, MRPS2, ZNF408, LOC100506114, DBF4B, SLC29A1, RPL19, RNF170, GPR155, PDHX, NCLN, DNAJB7,
SGPP1, LOC90784, PHB1, TEPSIN, AASS, NEURL4, CROT, RBM10, METTL16, USP47, HUWE1, ZKSCAN8, MRPL10, NAP1L1, DLG4, NMT1, PINX1, JMJD6, AP2A2, DRC2, UXT, NDUFB11, RBM3, SNORD83A, UBE2O,
GPKOW, SMG1P1, CCNJ, MIR4793, NLE1, SNORD94, FAM89A, SNHG8, LOC100507071, FHIP1B, STRADA, RPL14, CCDC22, AKAP3, HNRNPA0, SLC35B1, C6orf163, CCDC137, ZACN, RANBP3, GOSR2, CLHC1, ZBTB39, KPNB1, SNORA9,
COX6A1, DPY19L2P3, INO80B, VCF2, AEN, KDM5C, ENGASE, CPNE7, SCARNA16, COG1, PRR22, CDH4, MEI1, POM121C, ZFC3H1, KIAA1586, DHX40, GDAP1, ABCD4, MICOS13, ZDHHC2, WDR43, SMARCD1, SLX9, AP2B1,
RITA1, H2AX, RRP1, RPS15, SLC2A13, FNDC8, ZNF658, GAPDHS, GPSM1, TEKT4P2, ELK1, PHF8, REEP4, RSAD1, ZNF37BP, TIMM10B, XPA, HSPA9, PARP11, UBXN8, MGC16275, SMARCE1, RPL4, AGPAT5, ASPSCR1,
PFAS, TBC1D25, SLC60A2, MAEA, SNORD43, SH3BGRL2, PUS1, LOC100129215, SAP30BP, POLG2, GGA3, ZNF275, ZNF852, NPLOC4, EPB41L2, SEMA6B, MIR4453, GRK4, MAP3K10, DENR, KHSRP, SNORD119, KANSL3, ADGRG4, SNORA41,
TBC1D19, EIF3G, SNRNP70, CDKL5, NAIP, DUS1L, DRD4, FOXK2, DNAJC24, LOC652276, MYH10, SIRT3, MIR3652, PIP4K2B, TSSK4, PRDM11, FUT8-AS1, NARS2, DENND5B, LRRC14, EEF1B2, GAB2, TCEAL9, NAA25, LOC100289230,
C1QBP, EIF2B4, RPL23, NAGPA-AS1, ZDHHC17, FAHD2B, FBXL20, ASH2L, NOP53, SAAL1, INTS9, BTF3, SNORD33, SH2D5, NOP14, MIR4712, NAF1, ANKS6, WASHC2C, INTS15, RFNG, TMEM259, TMEM115, RPL9, TRPV2,
TJAP1, OGFOD3, SUV39H1, LINC00926, CAPN3, LOC727896, SF1, PRMT3, SAFB, EEF1A1, CFAP57, SPRED3, TTC19, HECTD4, NDUFAF4, CTR9, REXO1, RAB24, FAM86B3P, POM121, KMT2D, LOC171391, SNORA6, HMGXB3, ZNF433,
TRAPPC12, NOP2, PTPRCAP, ISCU, PRSS54, TIMM44, DIABLO, UBXN1, MAP1S, MIR3651, MIR658, LTO1, SRRM3, ZZEF1, TAF10, DIS3L2, SATB2, TMEM231, HSPD1, ZNF746, CIAO1, MCTP1, TACO1, NOP14-AS1, LTV1,
DCHS1, FKBP1B, LARP1, CCT7, ZDHHC4, IMP4, TTLL11, LOC100505620, RPL29, MCOLN1, CSNK1G2, TWNK, TNRC6C, SNORA84, NPAS1, HERC2P2, GNMT, GTF2E2, COX11, GOSR1, NDUFAF2, TGFBRAP1, LATS1, ACADSB, PRDM4,
HEATR6, C19orf44, SNORD104, PSMA1, CRIPAK, LINC01431, ANKLE1, NICOL1, SARM1, DHX37, SLC19A1, DAPK3, PCSK4, TAF4B, HNRNPA1, MRPL27, SLC46A1, NACA, TMCC2, SCAMP4, SMC1A, UBE2S, RRP1B, DPY19L2P2

Gene list: HCC70
disease: primary ductal carcinoma (Cell Line Ontology, CLO_0003658)
